Organism: Mus musculus
Source: miEAA, miRTarBase mature

microRNAs (2):
- mmu-miR-223-3p
- mmu-miR-301b-3p

microRNA set: Car12
